Organism: Homo sapiens
Source: Harmonizome dataset GWAS Catalog SNP-Phenotype Associations
Set type: phenotype
Association: gene-phenotype associations by manual GWAS curation
Measurement: genetic association by data aggregation from genome-wide association and other genetic association studies

Genes (2):
MTARC1 SLC22A3

Set: Monocyte early outgrowth colony forming units
A monocyte early outgrowth colony forming unit measurement is the result of a cell culture assay in which monocytes are plated on fibronectin plates and morphology and growth assessed in an assay which correlates circulating cells and vascular function. The output of the assay is a measure of how many colonies were formed, at what point and their morphology. (Experimental Factor Ontology, EFO_0004506)
Link: https://www.ebi.ac.uk/gwas/search?query=Monocyte early outgrowth colony forming units
